Organism: Homo sapiens
Source: Enrichr library Rummagene kinases
Set type: gene sets mined from supplementary tables of open-access papers
Resource: https://rummagene.com/

Genes (715):
A2M, ABCA6, ABCA7, ABCB9, ACADVL, ACER2, ACSBG2, ACTB, ACTG1, ACVR1C, ADAM11, ADAM12, ADAMTS20, ADCY1, ADCY3, ADGRE2, ADGRE5, ADH1A, ADH1B, ADH1C, ADORA2B, ADRB1, ADRM1, AFAP1, AK9,
AKAP12, AKAP9, AKR1A1, AKR1B1, ALKBH6, ALS2CL, ANAPC2, ANXA1, AP1S2, APBB1, APOBEC2, APOD, APOE, ARAF, ARF5, ARF6, ARHGDIA, ARHGEF3, ARID3A, ARPC1B, ARRB2, ASAP3, ASB10, ASIC3, ATAD3A,
ATAD3B, ATAD3C, ATP13A1, ATP2C2, ATP5ME, ATP6V0A4, ATP6V1C2, AUP1, B2M, B3GALT2, B3GAT2, B4GALNT2, B4GALT3, BANK1, BCAM, BCKDK, BCL11A, BCL6, BHLHE40, BLVRB, BMP1, BMP7, BSG, BZW2, C1R,
C3, CA14, CACNB2, CATSPERB, CAVIN3, CBX6, CC2D1A, CCDC106, CCDC179, CCDC9B, CCL2, CD320, CD44, CD63, CDCA2, CDH4, CDHR2, CDIN1, CDK5RAP3, CELF5, CENPT, CEP85L, CERS4, CES2, CFAP100,
CFAP92, CFD, CFL1, CFTR, CHCHD5, CHDH, CHPF, CIAO2B, CITED2, CKM, CLEC2D, CLIC1, CLNK, CNN1, CNPPD1, CNPY4, CNTLN, CNTN6, CNTNAP3, CNTNAP3B, CNTNAP3C, CNTNAP5, COASY, COCH, COL15A1,
COL1A1, COL25A1, COL5A3, COL6A1, COL6A2, COL6A3, CORIN, CORO6, COXFA4L2, CPS1, CPTP, CRACR2B, CREB3, CREB3L1, CRELD2, CRIP2, CSMD1, CUBN, CWC25, CXADR, CXCL12, CXXC1, CYBA, CYC1, DAZAP2,
DCC, DCDC2, DCN, DDX39A, DEPP1, DGKA, DGKI, DHPS, DHRS1, DIRAS1, DNAH11, DNAH2, DNAH3, DNAJB1, DNASE1L1, DNM1, DPAGT1, DPP6, DRAP1, DSCAM, DUS3L, DUSP1, DUSP2, DUSP22, DUSP3,
DXO, EDA, EDARADD, EDF1, EDNRB, EEF2K, EFHC2, EIF1AX, EIF1AY, EIF2B4, EIF4A1, EIF5A, EIF5AL1, ELF3, EML1, EMP3, ENKUR, ENO1, ENO3, ENO4, EOLA1, EOLA2, EPHA6, EPHB1, EPHB2,
EPHX1, EPOR, ETNPPL, ETS2, EVA1A, EXD1, EXPH5, FAAH, FABP4, FAM171A1, FAM219B, FAM43A, FAM50A, FASTK, FBLN2, FBXO44, FBXO6, FBXW8, FER1L6, FHL2, FHL3, FLOT1, FLT3, FMNL2, FMO2,
FN1, FOS, FOSL1, FPGT-TNNI3K, FSHR, G0S2, GABBR2, GABRR1, GALNTL6, GAS2, GBX1, GEM, GFPT2, GFUS, GGT5, GIMAP8, GLA, GLIS3, GMEB1, GNG11, GNL1, GPAA1, GPI, GPT, GPT2,
GPX3, GRAMD1A, GRB7, GRIK1, GRIN2D, GRK5, GRXCR2, GSS, GSTM4, H1-0, H1-2, H2BC5, H4C1, H4C11, H4C12, H4C13, H4C14, H4C15, H4C16, H4C2, H4C3, H4C4, H4C5, H4C6, H4C8,
H4C9, HCFC1R1, HDAC10, HEY2, HGSNAT, HID1, HIGD1B, HMG20B, HNRNPA1, HNRNPA1L2, HNRNPA1L3, HRH1, HRH2, HSDL1, HSPA1A, HSPA1B, HSPB1, HSPB7, HTRA3, HUNK, IDH2, IDH3B, IDO1, IFI27, IFI27L1,
IFI27L2, IFITM2, IFITM3, IFRD2, IGFBP4, IGSF8, IL17RB, IL17RD, IL1RAPL2, IMP4, INO80D, INPP5J, ISG15, ISOC1, ITGA3, ITGB6, ITPKB, JUNB, KANK3, KAT5, KAZN, KBTBD11, KCNE1, KCNH3, KCNH5,
KIFC2, KLF6, KLHDC8B, KLHL1, KNG1, KPNA2, KRTAP10-1, KRTAP10-10, KRTAP10-11, KRTAP10-12, KRTAP10-2, KRTAP10-3, KRTAP10-4, KRTAP10-5, KRTAP10-6, KRTAP10-8, KRTAP10-9, KSR2, LAMA5, LDHA, LDLRAD3, LINGO2, LITAF, LMAN2, LMCD1,
LMF2, LMNA, LMO1, LMTK3, LOXL2, LPCAT4, LRATD1, LRCH4, LRP1, LRRC10, LRRC14B, LRRC17, LRRC66, LRRTM4, LSAMP, MAGIX, MAN1C1, MANEA, MAP2K1, MAP2K6, MAP3K14, MAP3K8, MAPKAPK3, MARCHF11, MCTP2,
MED22, MEIS1, MGP, MGST1, MID1IP1, MIEN1, MLXIPL, MME, MMP15, MRPL14, MRPL28, MRPL55, MS4A13, MSANTD1, MSRB1, MTA1, MTCH1, MTHFD1L, MTSS2, MVB12A, MVP, MYADM, MYH13, MYL3, MYL6,
MYO1E, NALF1, NDRG2, NDUFA1, NEIL1, NEK8, NELFE, NETO2, NFE2L3, NFKB2, NGF, NHERF2, NIPAL1, NIPSNAP3A, NIPSNAP3B, NKAIN2, NKX2-5, NOMO1, NOMO2, NOMO3, NOP53, NR4A1, NR4A3, NRSN2, NRXN1,
NRXN3, NTM, NUDT4, OCEL1, OGFOD2, OPCML, ORMDL2, P3H4, PAQR5, PARP9, PCDH11X, PCDH11Y, PCDHB15, PCOLCE, PDE4A, PDE4D, PDGFRB, PDK1, PDPN, PES1, PFDN5, PFDN6, PFKM, PFN1, PGM2L1,
PHETA1, PHF23, PHPT1, PIAS3, PIDD1, PITPNC1, PITPNM1, PITPNM2, PKM, PKNOX2, PLA2G2A, PLAC9, PLCH1, PLEKHA4, PLEKHG2, PLN, PLP2, PLTP, PMP22, PNRC1, POFUT4, POLA2, POLD2, POLR2I, POLR2J,
POLR2J2, POLR2J3, POR, POU6F1, PPARGC1B, PPP1R16A, PPP1R1A, PPP1R1C, PPP1R3C, PQBP1, PRDX4, PRR11, PRR14, PSMA7, PSMC3, PSME1, PSME2, PTCH2, PTGIS, PTMA, PTMS, PTP4A3, PYGM, PYGO1, QPCTL,
QRFPR, RAB26, RAB9A, RABAC1, RABGGTA, RAPGEFL1, RASGRP2, RASSF3, RBFOX1, RBP7, RCC1, REEP2, RELB, RERG, RHOD, RHOT2, RMI2, RNASE1, RNF122, RNF167, RNF181, RNF187, ROBO1, ROBO2, RP1,
RPH3A, RPL13A, RPL21, RPL27A, RPL34, RPLP0, RPLP0P6, RPLP2, RPS14, RPS15A, RPS17, RPS18, RPS20, RPS25, RPS27, RPS29, RSU1, RTL8A, RTL8B, RTL8C, RTN4RL1, RUNX1, RUSC1, RUVBL1, S100A10,
S100A11, S100A16, S100A4, S1PR3, SACK1A, SAMD10, SAMD14, SAMSN1, SATL1, SBK1, SCART1, SCN1A, SCRN2, SEC14L5, SEC61A1, SEC61B, SEL1L3, SELENBP1, SELENOK, SELENOM, SELENOS, SEMA3A, SEMA4C, SEMA5A, SERF2,
SERPINB8, SERPINE1, SERPINF1, SERPING1, SF3A2, SGCB, SGIP1, SH3BGRL3, SHCBP1, SHISA4, SHROOM2, SIGIRR, SIRT6, SLC12A1, SLC12A7, SLC1A2, SLC1A4, SLC24A3, SLC25A39, SLC26A6, SLC29A1, SLC2A4, SLC33A2, SLC35B2, SLC35E4,
SLC35F1, SLC36A2, SLC4A2, SLFNL1, SMIM35, SMPD1, SMTN, SMTNL2, SMYD1, SMYD4, SNRPD2, SNRPG, SNRPGP15, SOCS3, SPAG16, SPC24, SPDYE4, SPG7, SPHKAP, SPOCK2, SPOCK3, SRRM3, SSR4, ST8SIA1, STAB2,
STAT3, STEAP2, STEAP3, STEAP4, STPG2, STRIP2, STXBP6, SWSAP1, SYNM, SYT1, TAC4, TAGLN2, TAS1R1, TBL3, TBX20, TCEA3, TCEAL1, TCEAL9, TEAD2, TENM4, TESC, TFAP2E, TIMM44, TIMP1, TLL1,
TLL2, TM4SF1, TMA7, TMA7B, TMED1, TMED9, TMEM106C, TMEM147, TMEM150A, TMEM163, TMEM176A, TMEM217, TMEM217B, TMEM258, TMEM51, TMEM63B, TMEM65, TMSB10, TMSB4X, TMTC2, TMUB1, TNFRSF11B, TNFRSF1A, TNNI3K, TNNT2,
TOB1, TOGARAM2, TOM1, TOP1MT, TOR4A, TPGS1, TPM2, TPTE, TPTE2, TRABD, TRAPPC1, TRIM3, TRIM47, TRIQK, TRMT112, TRPC4, TRPM1, TTYH2, TUBB, UBASH3B, ULK3, UQCR11, UROD, USP26, USP39,
VPS35, WASF1, WDR45, WFDC10A, WFDC10B, WNT3, WWC1, YWHAH, YWHAZ, ZBTB45, ZFAND2B, ZFP36L1, ZNF260, ZNF668, ZNF804B

Gene list: PMC9528698-NIHMS1835045-supplement-Supp Table 8.Xlsx-Control TTN-Gene TTN
Study: PMC9528698
